# DNA integrity checkpoint signaling

Organism: Arabidopsis thaliana
Source: Gene Ontology annotations
Aspect: biological process
Evidence codes: IMP mutant phenotype

A signaling process that controls cell cycle progression in response to changes in DNA structure by monitoring the integrity of the DNA. The DNA integrity checkpoint begins with detection of DNA damage, defects in DNA structure or DNA replication, and progresses through signal transduction and ends with cell cycle effector processes.

Genes annotated directly (1):
- EMB2757 (Transducin/WD40 repeat-like superfamily protein): involved in, IMP PMID:22345493

Further genes annotated to more specific terms (22):
CDT1A, AT3G02860, AT5G52950, ATR, AT4G14970, AT4G17760, SOG1, RAD9, EME1A, FBL17, AT5G39770, MUS81, AT3G02820, EME1B, ATIM, AT1G52530, WEE1, ATRAD17, MRE11, AT1G77620, NBS1, CDT1B

Identifier: GO:0031570
Synonyms: DNA integrity checkpoint; signal transduction involved in DNA integrity checkpoint
Parent terms: is a cell cycle checkpoint signaling
Child terms with annotated genes: DNA replication checkpoint signaling (10); DNA damage checkpoint signaling (16); mitotic DNA integrity checkpoint signaling (12)
